Organism: Homo sapiens
Source: miEAA, NPInter mature

microRNAs (1):
- hsa-miR-454-3p

microRNA set: PPAR-γ
